Immune_Yang02_54genes
Homo sapiens, GeneSigDB

Table 1. Microarray GeneChip analysis of gene expression of leukocytes treated with PR3-ANCA IgG or F(ab')2 for one hour

Tissue: Immune
Study organism: Human
Platform: Affymetrix array (custom)
Source paper: PMID 12371964, Table11

Genes (50):
SART3, CXCL2, YWHAE, GSK3A, CD83, FGF3, ICAM1, PCMT1, IER3, CCL3, DUSP2, HMGB1, LPGAT1, ELF4, DNAJB1, FZD9, KARS1, PSMA4, PRR15L, NME2, FTH1, NT5C2, RPS29, HSPA8, HAL,
ARHGDIG, CCL4, NFKBIA, SNRPN, PTGS2, RAC1, RHOA, CD302, KIAA0232, IRAK1, IL1B, PDE4B, ARL6IP1, TNXB, TNF, PF4, TAF4, GTF2I, TUBA4A, NEDD8, CCL5, AP2S1, RPL41, SAT1, TNFAIP3
